# amylo-alpha-1,6-glucosidase activity

Organism: Rattus norvegicus
Source: Gene Ontology annotations
Aspect: molecular function
Evidence codes: IBA biological aspect of ancestor; IDA direct assay; IEA electronic annotation; ISO sequence orthology

Catalysis of the hydrolysis of (1->6)-alpha-D-glucosidic branch linkages in glycogen phosphorylase limit dextrin. Limit dextrin is the highly branched core that remains after exhaustive treatment of glycogen with glycogen phosphorylase. It is formed because these enzymes cannot hydrolyze the (1->6) glycosidic linkages present.

Genes annotated directly (1):
- Agl (amylo-alpha-1,6-glucosidase and 4-alpha-glucanotransferase): enables, IDA PMID:15180797; IDA PMID:6449198; IEA; IBA; 1 more

Identifier: GO:0004135
Synonyms: amylo-1,6-glucosidase activity
Parent terms: is a alpha-glucosidase activity
